Organism: Homo sapiens
Source: miEAA, GO Annotations indirect mature

microRNAs (44):
- hsa-miR-4469
- hsa-miR-329-3p
- hsa-miR-4693-3p
- hsa-miR-6769b-3p
- hsa-miR-7111-3p
- hsa-miR-362-3p
- hsa-miR-4723-3p
- hsa-miR-5010-3p
- hsa-miR-3714
- hsa-miR-19a-3p
- hsa-miR-5088-3p
- hsa-miR-4685-3p
- hsa-miR-186-3p
- hsa-miR-141-5p
- hsa-miR-8485
- hsa-miR-3124-3p
- hsa-miR-431-5p
- hsa-miR-124-3p
- hsa-miR-4330
- hsa-miR-6867-3p
- hsa-miR-548p
- hsa-miR-3183
- hsa-miR-7113-3p
- hsa-miR-506-3p
- hsa-miR-548f-5p
- hsa-miR-3919
- hsa-miR-6852-3p
- hsa-miR-4436b-5p
- hsa-miR-4756-3p
- hsa-miR-6777-3p
- hsa-miR-3909
- hsa-miR-2113
- hsa-miR-6734-3p
- hsa-miR-6509-3p
- hsa-miR-548aj-5p
- hsa-miR-548g-5p
- hsa-miR-548x-5p
- hsa-miR-6866-3p
- hsa-miR-3910
- hsa-miR-4287
- hsa-miR-6826-3p
- hsa-miR-654-3p
- hsa-miR-651-3p
- hsa-miR-188-5p

microRNA set: beta-adrenergic receptor activity (GO:0004939)
